protein localization to nucleus
Xenopus tropicalis, Gene Ontology annotations

A process in which a protein transports or maintains the localization of another protein to the nucleus.

Identifier: GO:0034504
Synonyms: protein localisation to nucleus; protein localization in cell nucleus; protein localization in nucleus
Parent terms: is a protein localization to organelle
Child terms with annotated genes: protein import into nucleus (45); protein localization to nuclear envelope (7); protein localization to nucleolus (2)
Aspect: biological process
Evidence codes: IBA biological aspect of ancestor

Genes annotated directly (3):
- gckr (glucokinase regulator): involved in, IBA
- tor1a (torsin family 1, member A (torsin A)): involved in, IBA
- tor1b (torsin family 1, member B (torsin B)): involved in, IBA

Further genes annotated to more specific terms (52):
- nup188 (nucleoporin 188kDa)
- ipo4 (importin 4)
- pttg1ip (pituitary tumor-transforming 1 interacting protein, gene 1)
- snupn (snurportin 1)
- nup62 (nucleoporin 62kDa)
- kpna3 (karyopherin alpha 3 (importin alpha 4))
- tpr (translocated promoter region, nuclear basket protein)
- tnpo1 (transportin 1)
- tnpo3 (transportin 3)
- fam53a (family with sequence similarity 53 member A)
- lmnb1 (lamin B1)
- ipo11 (importin 11)
- gin1 (gypsy retrotransposon integrase 1)
- nup93 (nucleoporin 93kDa)
- nup54 (nucleoporin 54kDa)
- nup85 (nucleoporin 85kDa)
- ipo9 (importin 9)
- rpain (RPA interacting protein)
- ran (RAN, member RAS oncogene family)
- utp25 (UTP25, small subunit processor component)
- lmnb2 (lamin B2)
- nup155 (nucleoporin 155kDa)
- nup88 (nucleoporin 88kDa)
- sprn (shadow of prion protein)
- ipo13 (importin 13)
- nup153 (nucleoporin 153kDa)
- ipo7 (importin 7)
- kpna4 (karyopherin alpha 4 (importin alpha 3))
- ranbp2 (RAN binding protein 2)
- heatr3 (HEAT repeat containing 3)
- nutf2 (nuclear transport factor 2)
- fam53c (family with sequence similarity 53 member C)
- nol8 (nucleolar protein 8)
- kpna7 (karyopherin alpha 7 (importin alpha 8))
- lmna (lamin A/C)
- pttg1ip2 (PTTG1IP family member 2)
- nup50 (nucleoporin 50kDa)
- ipo8 (importin 8)
- kpna6 (karyopherin alpha 6 (importin alpha 7))
- nup133 (nucleoporin 133kDa)
- tnpo2 (transportin 2)
- lmnb3 (lamin B3)
- kpna2 (karyopherin alpha-2 subunit like)
- hikeshi (heat shock protein nuclear import factor hikeshi)
- kpna1 (karyopherin alpha 1)
- nup107 (nucleoporin 107kDa)
- nup214 (nucleoporin 214)
- sec13 (SEC13 homolog, nuclear pore and COPII coat complex component)
- tmem147 (transmembrane protein 147)
- kpnb1 (karyopherin (importin) beta 1)
- nup98 (nucleoporin 98)
- ipo5 (importin 5)
